Gene set: HP_ECZEMATOID_DERMATITIS
Species: Homo sapiens
Database: MSigDB 2026.2.Hs, Human Phenotype Ontology
Description: Eczematoid dermatitis. Eczema is a form of dermatitis that is characterized by scaly, pruritic, erythematous lesions located on flexural surfaces. [https://orcid.org/0000-0002-0736-9199, PMID:32412211]
Exact source: HP:0000964

Members (213):
TBCK, IL6R, ASL, HPGD, HLCS, IL17RA, KRAS, SAT1, IL7R, DBR1, NRAS, MPLKIP, PIK3CG, NAA10, NCF4, ZAP70, RNU6ATAC, UFD1, GINS1, KANSL1, GNA11, IRF4, SLC39A7, FLG, CASR,
SEC24C, DOT1L, IGKC, SMARCC2, SIN3A, HLA-DQA1, SRCAP, DDX41, H3-3B, TARS1, SBDS, RAG1, GNB2, RIT1, EDARADD, CARMIL2, PIGA, RTTN, CASP8, BTD, CTLA4, TNFRSF1B, EFL1, TAF1, CARD11,
ZNF750, DRG1, HIRA, COPZ1, MAP2K1, KRT1, LEF1, MBTPS2, IL2RA, TGM5, TMC6, FLG2, STAT1, FOXN1, HSPA9, EDA, RBCK1, IGHG2, DHRSX, MCCC2, LRP1, DNAJC21, CIB1, DCLRE1C, DPP9,
HLA-DQB1, KDF1, CST6, TBX1, HDAC4, NUP107, SLCO2A1, CAMK2B, MORC2, LYN, IKZF2, MYSM1, AARS1, LRP6, RRAS2, SCNN1A, MTHFD1, ABCC9, RNF31, SMARCA2, KRT74, ZNF341, TGFB3, SUOX, STAT3,
CARD14, SMAD2, TOM1, RAC1, MPDU1, NFKBIA, ITGAV, AIP, PAH, HR, JAK1, SLF2, MAP2K2, STAT6, FECH, GTF2H5, NBEA, TPR, TGFBR2, NCF2, TRAF3, LRRC7, CYBB, FOXP3, CFTR,
RNU12, TRAF3IP2, SCNN1B, LBR, WAS, PPP2R5C, GPR101, RBM8A, ERCC2, GP1BB, SMAD3, LIG1, CYBC1, CD3G, CD28, RFX7, GGT1, RNU4ATAC, NSUN2, NEK9, SPINK5, PIK3CA, FLI1, NSMCE3, KARS1,
CDSN, COMT, ARPC5, BRAF, C5, PEPD, FOCAD, WIPF1, IKBKG, PGM3, POLE, DOCK8, NECTIN1, ARVCF, SCNN1G, OSBPL2, DHCR7, SLC19A1, IARS2, PGM2L1, LZTR1, EDAR, CYBA, LRRC32, TGFBR1,
TMC8, HLA-DRB1, TKT, ADA2, IFIH1, TGFB2, JMJD1C, GTF2E2, ERCC3, PTCRA, IPO8, PRMT7, AUTS2, MSL2, PCCA, STAT5B, SMG8, RAG2, SLC30A2, PTBP1, LGI3, IL6ST, PCCB, RNF113A, CARS1,
PPOX, SRD5A3, SIK3, CSTA, RREB1, ITPR3, MSN, TP63, IL7, TRAF6, NOD2, SHOC2, NCF1
